Organism: Danio rerio
Source: FishEnrichr library GO Biological Process GeneRIF Predicted zscore
Set type: genes predicted for the term from their co-expression with genes already linked to it

Genes (75):
- hspg2 (heparan sulfate proteoglycan 2)
- krt8 (keratin 8)
- col18a1a (collagen type XVIII alpha 1 chain a)
- hoxb1a (homeobox B1a)
- greb1 (growth regulating estrogen receptor binding 1)
- fzd7a (frizzled class receptor 7a)
- ephb4b (eph receptor B4b)
- entpd5a (ectonucleoside triphosphate diphosphohydrolase 5a)
- ctnna1 (catenin alpha 1)
- grk3 (G protein-coupled receptor kinase 3)
- atp1a1a.5 (ATPase Na+/K+ transporting subunit alpha 1a, tandem duplicate 5)
- wnt5b (wingless-type MMTV integration site family, member 5b)
- maoa (monoamine oxidase a)
- ihhb (Indian hedgehog signaling molecule b)
- ren (renin)
- dag1 (dystroglycan 1)
- csad (cysteine sulfinic acid decarboxylase)
- fbn3 (fibrillin 3)
- sulf1 (sulfatase 1)
- efemp2a (EGF-like fibulin extracellular matrix protein 2a)
- cyp2aa9 (cytochrome P450, family 2, subfamily AA, polypeptide 9)
- hnf1ba (HNF1 homeobox Ba)
- pard6gb (par-6 family cell polarity regulator gamma b)
- frem1b (Fras1 related extracellular matrix 1b)
- extl3 (exostosin like glycosyltransferase 3)
- cyp26b1 (cytochrome P450 family 26 subfamily B member 1)
- kdm2aa (lysine demethylase 2A a)
- epha4a (eph receptor A4a)
- slc26a6l1 (solute carrier family 26 member 6, like 1)
- wls (Wnt ligand secretion mediator)
- canx (calnexin)
- gli2a (GLI family zinc finger 2a)
- mmp15b (matrix metallopeptidase 15b)
- igfbp3 (insulin like growth factor binding protein 3)
- smarcc1a (SWI/SNF related BAF chromatin remodeling complex subunit C1a)
- slc5a12 (solute carrier family 5 member 12)
- prpf8 (pre-mRNA processing factor 8)
- cers2b (ceramide synthase 2b)
- heatr1 (HEAT repeat containing 1)
- ephb4a (eph receptor B4a)
- wnt3a (wingless-type MMTV integration site family, member 3A)
- inppl1a (inositol polyphosphate phosphatase like 1a)
- vclb (vinculin b)
- smpd2a (sphingomyelin phosphodiesterase 2a)
- snap25a (synaptosome associated protein 25a)
- atp1a1a.1 (ATPase Na+/K+ transporting subunit alpha 1a, tandem duplicate 1)
- hmcn2 (hemicentin 2)
- wwtr1 (WW domain containing transcription regulator 1)
- notch3 (notch receptor 3)
- usp9 (ubiquitin specific peptidase 9)
- bmp3 (bone morphogenetic protein 3)
- top2b (DNA topoisomerase II beta)
- rasl11b (RAS-like, family 11, member B)
- sptan1 (spectrin alpha, non-erythrocytic 1)
- cad (carbamoyl-phosphate synthetase 2, aspartate transcarbamylase, and dihydroorotase)
- grhl1 (grainyhead like transcription factor 1)
- slc4a2a (solute carrier family 4 member 2a)
- robo1 (roundabout, axon guidance receptor, homolog 1 (Drosophila))
- fgfr1a (fibroblast growth factor receptor 1a)
- lrp2a (low density lipoprotein receptor-related protein 2a)
- gli1 (GLI family zinc finger 1)
- lamb1a (laminin subunit beta 1a)
- myh9a (myosin, heavy chain 9a, non-muscle)
- rab11a (RAB11a, member RAS oncogene family)
- kat6a (lysine acetyltransferase 6A)
- ndr1 (nodal-related 1)
- vangl2 (VANGL planar cell polarity protein 2)
- zbtb16a (zinc finger and BTB domain containing 16a)
- alcamb (activated leukocyte cell adhesion molecule b)
- gli2b (GLI family zinc finger 2b)
- igf2bp1 (insulin like growth factor 2 mRNA binding protein 1)
- sox9a (SRY-box transcription factor 9a)
- hbaa1 (hemoglobin, alpha adult 1)
- slc12a3 (solute carrier family 12 member 3)
- shhb (sonic hedgehog signaling molecule b)

Set: dendrite extension (GO:0097484)
